Organism: Homo sapiens
Source: Harmonizome

## d-serine catabolic process
The chemical reactions and pathways resulting in the breakdown of D-serine, the D-enantiomer of serine, i.e. (2S)-2-amino-3-hydroxypropanoic acid. (Gene Ontology, GO_0036088)
Genes: DAO

## pancreatic pp cell fate commitment
The commitment of a cell to a pancreatic PP cell fate and its capacity to differentiate into a pancreatic PP cell. A pancreatic polypeptide-producing cell is a cell in the pancreas that produces pancreatic polypeptide. (Gene Ontology, GO_0003329)
Genes: NEUROD1, NKX2-2

## regulation of protein k48-linked deubiquitination
Any process that modulates the frequency, rate or extent of protein K48-linked deubiquitination. (Gene Ontology, GO_1903093)
Genes: PARK7

## lymphocyte migration into lymph node
The movement of a lymphocyte within the lymphatic system into a lymph node, and its subsequent positioning within defined functional compartments such as sites of cell activation by antigen. (Gene Ontology, GO_0097022)
Genes: CCR7

## leucine transport
The directed movement of leucine, 2-amino-4-methylpentanoic acid, into, out of or within a cell, or between cells, by means of some agent such as a transporter or pore. (Gene Ontology, GO_0015820)
Genes: SLC3A2, SLC6A15, SLC6A17

## endosome localization
Any process in which endosomes are transported to, and/or maintained in, a specific location within the cell. (Gene Ontology, GO_0032439)
Genes: ANKFY1, LAMTOR1, MYO5B

## glomerular mesangial cell differentiation
The process in which relatively unspecialized cells acquire specialized structural and/or functional features that characterize the glomerular mesangial cells of the kidney as it progresses from its formation to the mature state. (Gene Ontology, GO_0072008)
Genes: CD34

## regulation of antral ovarian follicle growth
Any process that modulates the frequency, rate or extent of antral ovarian follicle growth. (Gene Ontology, GO_2000387)
Genes: ZP3

## regulation of asymmetric cell division
Any process that modulates the frequency, rate or extent of asymmetric cell division. (Gene Ontology, GO_0009786)
Genes: ASPM, PAX6, POU5F1, WNT9B

## regulation of anion channel activity
Any process that modulates the frequency, rate or extent of anion channel activity. (Gene Ontology, GO_0010359)
Genes: ANO9, CFTR, TCAF1, TCAF2

## inositol catabolic process
The chemical reactions and pathways resulting in the breakdown of inositol, 1,2,3,4,5,6-cyclohexanehexol, a growth factor for animals and microorganisms. (Gene Ontology, GO_0019310)
Genes: MIOX

## limb joint morphogenesis
The process in which the anatomical structures of a limb joint are generated and organized. A limb joint is a flexible region that separates the rigid sections of a limb to allow movement in a controlled manner. (Gene Ontology, GO_0036022)
Genes: CTNNB1, OSR1, OSR2

## positive regulation of testosterone secretion
Any process that activates or increases the frequency, rate or extent of testosterone secretion. (Gene Ontology, GO_2000845)
Genes: TMF1

## sperm ejaculation
The expulsion of seminal fluid, thick white fluid containing spermatozoa, from the male genital tract. (Gene Ontology, GO_0042713)
Genes: ACVR2A, AVPR1A, OXT, OXTR, SLC6A4, TACR1

## pyridine nucleotide catabolic process
The chemical reactions and pathways resulting in the breakdown of a pyridine nucleotide, a nucleotide characterized by a pyridine derivative as a nitrogen base. (Gene Ontology, GO_0019364)
Genes: ASPDH, NUDT12

## hindbrain radial glia guided cell migration
The radially directed movement of a cell along radial glial cells in the hindbrain. Radial migration refers to a directed movement from the internal ventricular area to the outer surface of the hindbrain. (Gene Ontology, GO_0021932)
Genes: CEND1, CTNNA2, DAB1, RBFOX2, ULK1

## specification of axis polarity
The pattern specification process in which the polarity of a body or organ axis is established and maintained. (Gene Ontology, GO_0065001)
Genes: AHI1, BCOR, NODAL, SHH

## sympathetic neuron projection guidance
The process in which the migration of a sympathetic neuron projection is directed to a specific target site in response to a combination of attractive and repulsive cues. (Gene Ontology, GO_0097491)
Genes: NRP1, NRP2, SEMA3A, SEMA3F

## heme o biosynthetic process
The chemical reactions and pathways resulting in the formation of heme O, a derivative of heme containing a 17-carbon hydroxyethylfarnesyl side chain at position 8 of the tetrapyrrole macrocycle. (Gene Ontology, GO_0048034)
Genes: COX10

## ripoptosome assembly
The aggregation, arrangement and bonding together of a set of components to form a ripoptosome, a protein complex whose formation can induce an extrinsic apoptotic signaling pathway or a necroptotic signaling pathway. The composition of this protein complex may depend on several factors including nature of the signal, cell type and more. (Gene Ontology, GO_0097343)
Genes: CYLD, RIPK1, SIRT2

## behavioral response to nutrient
Any process that results in a change in the behavior of an organism as a result of a nutrient stimulus. (Gene Ontology, GO_0051780)
Genes: SLC16A1

## glucosamine biosynthetic process
The chemical reactions and pathways resulting in the formation of glucosamine (2-amino-2-deoxyglucopyranose), an aminodeoxysugar that occurs in combined form in chitin. (Gene Ontology, GO_0006042)
Genes: GFPT1

## coumarin catabolic process
The chemical reactions and pathways resulting in the breakdown of coumarins, compounds derived from the phenylacrylic skeleton of cinnamic acids. (Gene Ontology, GO_0046226)
Genes: CYP2A6, PON3

## cardiac pacemaker cell fate commitment
The commitment of cells to pacemaker cell fates and their capacity to differentiate into pacemaker cells. Pacemaker cells are specialized cardiomyocytes that are responsible for regulating the timing of heart contractions. (Gene Ontology, GO_0060927)
Genes: NKX2-5

## endocardial cushion to mesenchymal transition
A transition where an endocardial cushion cell loses apical/basolateral polarity, severs intercellular adhesive junctions, degrades basement membrane components and becomes a migratory mesenchymal cell. (Gene Ontology, GO_0090500)
Genes: EFNA1, HAS2, HEY1, HEY2

## plasma membrane raft assembly
The aggregation, arrangement and bonding together of a set of components to form a plasma membrane raft. (Gene Ontology, GO_0044854)
Genes: CAV1, CAV2, CAV3, EMP2, PACSIN2

## cholesterol biosynthetic process via lathosterol
The chemical reactions and pathways resulting in the formation of cholesterol, cholest-5-en-3 beta-ol, via the intermediate lathosterol. (Gene Ontology, GO_0033490)
Genes: SC5D

## guanine salvage
Any process that generates guanine, 2-amino-6-hydroxypurine, from derivatives of it without de novo synthesis. (Gene Ontology, GO_0006178)
Genes: HPRT1, PRTFDC1

## bilirubin conjugation
The chemical reactions and pathways resulting in the formation of bilirubin monoglucuronide or bilirubin diglucuronide, water-soluble derivatives of bilirubin. (Gene Ontology, GO_0006789)
Genes: UGT1A1

## nerve maturation
A developmental process, independent of morphogenetic (shape) change, that is required for a nerve to attain its fully functional state. (Gene Ontology, GO_0021682)
Genes: DAG1


Collection: GO Biological Process Annotations 2015
